Disease: hereditary spastic paraplegia 43
Species: Xenopus tropicalis
Database: Alliance of Genome Resources disease annotations
Description: A hereditary spastic paraplegia that has material basis in mutation in the C19ORF12 gene on chromosome 19q12.
Identifier: DOID:0110795
Synonyms: autosomal recessive spastic paraplegia 43; autosomal recessive spastic paraplegia type 43; SPG43
Parent terms: is a autosomal recessive disease; is a hereditary spastic paraplegia
Evidence codes: IEA electronic annotation

Associated genes (1):
- c4h19orf12 (chromosome 4 C19orf12 homolog): implicated via orthology, IEA based on C19orf12 (Hsa)
